Compound: NOSCAPINE
Species: Homo sapiens
Database: DGIdb

Targets (4):
- HIF1A (hypoxia inducible factor 1 subunit alpha): TdgClinicalTrial
- CYP3A4 (cytochrome P450 family 3 subfamily A member 4): DTC
- CYP2C19 (cytochrome P450 family 2 subfamily C member 19): DTC
- CYP2C9 (cytochrome P450 family 2 subfamily C member 9): DTC
